Cerebral aneurysm (HP:0004944)
Homo sapiens, Enrichr library Human Phenotype Ontology

Set type: genes associated with a phenotype
Resource: http://www.human-phenotype-ontology.org/

Genes (9):
- ACTA2 (actin alpha 2, smooth muscle)
- COL3A1 (collagen type III alpha 1 chain)
- COL4A1 (collagen type IV alpha 1 chain)
- GAA (alpha glucosidase)
- PCNT (pericentrin)
- PKD1 (polycystin 1, transient receptor potential channel interacting)
- PLOD3 (procollagen-lysine,2-oxoglutarate 5-dioxygenase 3)
- TGFBR1 (transforming growth factor beta receptor 1)
- TGFBR2 (transforming growth factor beta receptor 2)
